SCNN1D (Homo sapiens): relations recorded in curated interaction databases

SCNN1D interacts with ABHD16A (IntAct/BioGRID) [PMID 28514442, 33961781]; ALG9 (IntAct/BioGRID) [PMID 28514442, 33961781]; AMIGO1 (IntAct/BioGRID) [PMID 28514442]; ANGEL1 (IntAct/BioGRID) [PMID 28514442, 33961781]; CANX (IntAct/BioGRID) [PMID 28514442, 33961781]; CFAP74 (IntAct/BioGRID) [PMID 28514442]; CLPTM1 (IntAct/BioGRID) [PMID 28514442, 33961781]; CLSTN3 (IntAct/BioGRID) [PMID 28514442, 33961781]; COMMD1 (IntAct/BioGRID) [PMID 14645214, 21741370]; CUL1 (BioGRID) [PMID 23589227]; DNAJC16 (IntAct/BioGRID) [PMID 28514442]; DPY19L1 (IntAct/BioGRID) [PMID 28514442, 33961781]; ERMP1 (IntAct/BioGRID) [PMID 28514442, 33961781]; HLA-A (IntAct) [PMID 28514442]; LRP12 (IntAct/BioGRID) [PMID 28514442, 33961781]; LRRC3 (IntAct/BioGRID) [PMID 28514442, 33961781]; MTFR2 (IntAct/BioGRID) [PMID 28514442, 33961781]; POMT1 (IntAct/BioGRID) [PMID 28514442]; PRKAA1 (BioGRID) [PMID 31900314]; PRKAG2 (BioGRID) [PMID 31900314]; SCNN1A (IntAct) [PMID 16423824]; SCNN1B (HPRD) [PMID 7499195]; SCNN1G (IntAct/HPRD) [PMID 7499195, 16423824]; SKP1 (BioGRID) [PMID 23589227]; STX11 (IntAct/BioGRID) [PMID 28514442, 33961781].
SCNN1D interacts with TAP2 (IntAct/BioGRID) [PMID 28514442, 33961781].
SCNN1D is in a complex with SCNN1A (IntAct) [PMID 12136275, 14681455, 15821171, 16423824, 21775436, 24043776]; SCNN1B (IntAct/CORUM) [PMID 12136275, 14681455, 15821171, 16423824, 21775436, 24043776]; SCNN1G (IntAct/CORUM) [PMID 12136275, 14681455, 15821171, 16423824, 21775436, 24043776].